Organism: Rattus norvegicus
Source: miEAA, GO Annotations indirect mature

microRNAs (1):
rno-miR-203a-3p

microRNA set: sequestering of triglyceride (GO:0030730)
